IGF1R signaling cascade
Rattus norvegicus, Reactome, Enrichment Map gene sets

Identifier: 10184009
Note: members projected from human orthologs

Genes (48):
Irs1, Fgfr1, Shc1, Pik3r2, Fgf16, Fgf8, Igf1, Flt3, Pdpk1, Akt2, Pik3c3, Fgf10, Gab2, Frs2, Pik3r1, Trib3, Pik3cb, Irs2, Them4, Pik3ca, Fgf2, Igf1r, Fgf5, Gab1, Fgf9,
Igf2, Fgf18, Tlr9, Fgf4, Fgf23, Ptpn11, Fgf22, Fgfr4, Pik3r4, Fgf20, Kl, Fgf1, Fgf17, Sos1, Klb, Fgf7, Pde3b, Grb2, Fgf3, Fgfr2, Fgf19, Fgf6, Fgfr3
